Richieri Costa-Pereira syndrome
Homo sapiens, GenCC gene-disease validity submissions

Identifier: MONDO:0009998

Genes (1):
- EIF4A3 (eukaryotic translation initiation factor 4A3): moderate (autosomal recessive, Ambry Genetics); strong (autosomal recessive, Labcorp Genetics (formerly Invitae)) PMID:24360810 PMID:28334780; supportive (autosomal recessive, Orphanet) PMID:24360804; definitive (autosomal recessive, G2P) PMID:24360810; 1 more
